Organism: Homo sapiens
Source: miEAA, miRTarBase mature

microRNAs (2):
- hsa-miR-92b-3p
- hsa-miR-124-3p

microRNA set: MPHOSPH10
